microRNA set: NUGGC
Species: Homo sapiens
Database: miEAA, miRTarBase mature

microRNAs (57):
hsa-miR-106a-5p hsa-miR-106b-5p hsa-miR-150-5p hsa-miR-17-5p hsa-miR-186-3p hsa-miR-20a-5p hsa-miR-20b-5p hsa-miR-25-3p hsa-miR-302a-3p hsa-miR-302b-3p hsa-miR-302c-3p hsa-miR-302d-3p hsa-miR-302e hsa-miR-32-5p hsa-miR-363-3p hsa-miR-367-3p hsa-miR-3689d hsa-miR-372-3p hsa-miR-373-3p hsa-miR-377-5p hsa-miR-4537 hsa-miR-455-3p hsa-miR-4635 hsa-miR-4681 hsa-miR-4707-3p
hsa-miR-4731-5p hsa-miR-500a-3p hsa-miR-5089-5p hsa-miR-512-3p hsa-miR-5186 hsa-miR-519d-3p hsa-miR-520a-3p hsa-miR-520b-3p hsa-miR-520c-3p hsa-miR-520d-3p hsa-miR-520e-3p hsa-miR-520g-3p hsa-miR-520h hsa-miR-526b-3p hsa-miR-526b-5p hsa-miR-5589-5p hsa-miR-578 hsa-miR-6086 hsa-miR-6134 hsa-miR-619-5p hsa-miR-6499-3p hsa-miR-6506-5p hsa-miR-6516-5p hsa-miR-665 hsa-miR-6840-3p
hsa-miR-6851-5p hsa-miR-6880-5p hsa-miR-767-5p hsa-miR-7847-3p hsa-miR-92a-3p hsa-miR-92b-3p hsa-miR-93-5p
